Disease: adrenal gland disease
Species: Drosophila melanogaster
Database: Alliance of Genome Resources disease annotations
Description: An endocrine system disease that is located in the adrenal gland.
Identifier: DOID:9553
Synonyms: adrenal gland diseases
Parent terms: is a endocrine system disease
Child terms with annotated genes: congenital adrenal hyperplasia (12); familial glucocorticoid deficiency (2); corticosteroid-binding globulin deficiency (18); adrenal cortex disease (25); Adrenal Gland Neoplasms (4); Adrenal Insufficiency (17)
Evidence codes: IEA electronic annotation

Associated genes (7):
- CG14507 (uncharacterized protein): marker via orthology, IEA based on Pla2g2a (Rno)
- Nach (nach): implicated via orthology, IEA based on SCNN1B (Hsa)
- ppk16 (pickpocket 16): implicated via orthology, IEA based on SCNN1B (Hsa)
- Rh50 (Rh50): marker via orthology, IEA based on Rhcg (Rno)
- Tehao (tehao): marker via orthology, IEA based on Tlr4 (Rno)
- Tl (Toll): marker via orthology, IEA based on Tlr4 (Rno)
- Tollo (tollo): marker via orthology, IEA based on Tlr4 (Rno)

Further genes annotated to more specific terms (68):
CG4586 CG13137 Rnb Acox57D-p Acox57D-d MAGE nec Pka-C1 Spn43Aa Spn75F Spn38F CG31928 Cpr ema Irk1 CG42346 Spn28Dc Spn88Ea NKCC CG18095 Aladin Irk3 Spn88Eb Spn28Da hll
PolE1 Spn31A spo cDIP CG31926 CG8916 Abcd3 Timp Galphas byn Pde11 ACOX1 Pde8 Trxr1 CG43366 Spn47C Spn28B Spn28F Spn27A bgm CG12069 conv Pka-R1 Trxr2 ClC-a
Dop2R Ca-alpha1T Su(var)3-3 p53 Abcd1 Ncc69 CG31661 Pka-C2 Spn53F CG7724 Elovl7 atk Pex5 Spn85F Spn42Dd Spn28Db sro Spn55B
